# vitelliform macular dystrophy

Organism: Homo sapiens
Source: Alliance of Genome Resources disease annotations
Evidence codes: IAGP association of genotype and phenotype; IEA electronic annotation

A macular degeneration that it is characterized by the disruption of cells in a small area near the center of the retina, the macula and may cause progressive vision loss.

Associated genes (5):
- BEST1 (bestrophin 1): implicated via orthology, IEA based on Best1 (Mmu) | implicated, IAGP
- HTRA1 (HtrA serine peptidase 1): implicated, IAGP PMID:22893068
- IMPG1 (interphotoreceptor matrix proteoglycan 1): implicated, IAGP
- IMPG2 (interphotoreceptor matrix proteoglycan 2): implicated via orthology, IEA based on Impg2 (Mmu) | implicated, IAGP
- PRPH2 (peripherin 2): implicated, IAGP PMID:12566026; IAGP PMID:9338584; IAGP PMID:15370544; 1 more

Identifier: DOID:0050661
Synonyms: juvenile-onset vitelliform macular dystrophy; vitelliform dystrophy; vitelliform macular dystrophies
Parent terms: is a macular degeneration; is a Hereditary Eye Diseases
